# rRNA methyltransferase activity

Organism: Candida albicans SC5314
Source: Gene Ontology annotations
Aspect: molecular function
Evidence codes: IBA biological aspect of ancestor

Catalysis of the transfer of a methyl group from S-adenosyl-L-methionine to a nucleoside residue in an rRNA molecule. The methyl group can be transfered to the nucleobase or to the ribose group of the nucleoside.

Genes annotated directly (1):
- NOP1 (rRNA methyltransferase): enables, IBA

Further genes annotated to more specific terms (12):
- BUD23 (18S rRNA (guanine1575-N7)-methyltransferase)
- CAALFM_C204820WA (uncharacterized protein)
- CAALFM_C205080CA (25S rRNA (adenine2142-N1)-methyltransferase)
- CAALFM_C305860CA (25S rRNA (uracil2634-N3)-methyltransferase)
- CAALFM_C602250WA (uncharacterized protein)
- CAALFM_CR02030CA (rRNA (cytosine-C5-)-methyltransferase)
- CAALFM_CR04170WA (rRNA (cytosine-C5-)-methyltransferase)
- CAALFM_CR10260WA (21S rRNA (uridine2791-2'-O) methyltransferase)
- DIM1 (putative dimethyladenosine transferase)
- NEP1 (18S rRNA pseudouridine methyltransferase)
- RRP8 (25S rRNA (adenine645-N1)-methyltransferase)
- SPB1 (27S pre-rRNA (guanosine2922-2'-O)-methyltransferase)

Identifier: GO:0008649
Parent terms: is a RNA methyltransferase activity; is a S-adenosylmethionine-dependent methyltransferase activity; is a catalytic activity, acting on a rRNA
Child terms with annotated genes: rRNA (adenine) methyltransferase activity (3); rRNA (cytosine) methyltransferase activity (2); rRNA (guanine) methyltransferase activity (3); rRNA (uridine) methyltransferase activity (4); rRNA (pseudouridine) methyltransferase activity (1)
